MKRN2
Homo sapiens, miEAA, miRTarBase mature

microRNAs (8):
hsa-let-7b-5p hsa-miR-130b-3p hsa-miR-146a-5p hsa-miR-146b-5p hsa-miR-3925-5p hsa-miR-484 hsa-miR-7153-5p hsa-miR-92a-3p
